# combined oxidative phosphorylation deficiency 45

Organism: Drosophila melanogaster
Source: Alliance of Genome Resources disease annotations
Evidence codes: IEA electronic annotation

A combined oxidative phosphorylation deficiency that has material basis in homozygous or compound heterozygous mutation in the MRPL12 gene on chromosome 17q25.3.

Associated genes (1):
- mRpL12 (mitochondrial ribosomal protein L12): implicated via orthology, IEA based on MRPL12 (Hsa)

Identifier: DOID:0112113
Synonyms: COXPD45; MRPL12-RELATED CONDITION
Parent terms: is a autosomal recessive disease; is a combined oxidative phosphorylation deficiency
